# madf-2 (MADF domain-containing protein)

Organism: Caenorhabditis elegans
Source: GTRD 18.06
Method: at least one ChIP-seq meta-cluster of the factor in the promoter, -1000 to +100 bp from the transcription start site

Bound genes (100):
atad-3, atx-2, B0334.12, B0523.6, C04A11.t1, C04G6.12, C10C6.8, C28G1.2, C28G1.8, C28G1.9, C28G1.t1, C46C2.8, C46F11.4, C50H11.17, C51F7.3, C51F7.4, cfim-2, cnk-1, D1046.11, D1046.6, D1046.t1, din-1, ears-2, ecps-1, F15G9.8,
F15G9.t1, F15G9.t2, F19C6.11, F19C6.2, F22D3.4, F22D3.7, F30H5.4, F31F7.5, F31F7.6, F32E10.10, F36H1.17, F38E11.14, F41D9.t3, F44E5.4, F44E5.5, F55A11.10, F55A11.11, F55A11.13, grk-1, hmg-1.1, ift-43, K01G5.10, K11H12.12, K11H12.13, K11H12.8,
K12H4.5, linc-82, M04B2.10, madf-2, mir-51, mrck-1, mrps-28, myrf-2, nrde-2, R01H5.2, R01H5.t1, rpl-15, rpl-35, sec-15, spcs-3, spe-48, spgt-1, sre-23, sup-5, T02E1.9, T03F7.14, T03F7.8, T06C12.16, T19B4.8, T19B4.9,
tasp-1, twk-5, uncp-18, W03C9.9, W03G11.t1, W05B2.8, wrt-3, Y39E4B.6, Y43F8C.22, Y48B6A.18, Y48B6A.23, Y50E8A.8, Y73B6A.6, Y75B12B.11, Y75B12B.12, ZK20.8, ZK20.9, ZK265.10, ZK484.10, ZK484.9, ZK899.10, ZK899.9, ZK899.t1, ZK994.7, ZK994.t2
